Organism: Homo sapiens
Source: Harmonizome dataset GO Molecular Function Annotations 2023
Set type: molecular function
Association: gene-molecular function associations from curated gene annotations
Measurement: association by literature curation

Genes (32):
- CRYM (crystallin mu)
- ME1 (malic enzyme 1)
- DHCR7 (7-dehydrocholesterol reductase)
- ALDH1A1 (aldehyde dehydrogenase 1 family member A1)
- NNT (nicotinamide nucleotide transhydrogenase)
- CAT (catalase)
- NOX1 (NADPH oxidase 1)
- DPYD (dihydropyrimidine dehydrogenase)
- NUDT6 (nudix hydrolase 6)
- HSD11B1 (hydroxysteroid 11-beta dehydrogenase 1)
- ALDH1B1 (aldehyde dehydrogenase 1 family member B1)
- G6PD (glucose-6-phosphate dehydrogenase)
- SORD (sorbitol dehydrogenase)
- DHFR (dihydrofolate reductase)
- ADH4 (alcohol dehydrogenase 4 (class II), pi polypeptide)
- NOS3 (nitric oxide synthase 3)
- IFIH1 (interferon induced with helicase C domain 1)
- NDOR1 (NADPH dependent diflavin oxidoreductase 1)
- DUOX1 (dual oxidase 1)
- NOS1 (nitric oxide synthase 1)
- TM7SF2 (transmembrane 7 superfamily member 2)
- SPR (sepiapterin reductase)
- DHFR2 (dihydrofolate reductase 2)
- NOS2 (nitric oxide synthase 2)
- CTBP1 (C-terminal binding protein 1)
- HPGD (15-hydroxyprostaglandin dehydrogenase)
- BDH2 (3-hydroxybutyrate dehydrogenase 2)
- PGD (phosphogluconate dehydrogenase)
- NOX5 (NADPH oxidase 5)
- ALDH2 (aldehyde dehydrogenase 2 family member)
- CRYZL1 (crystallin zeta like 1)
- HSD17B1 (hydroxysteroid 17-beta dehydrogenase 1)

Gene set: adenyl nucleotide binding
Interacting selectively and non-covalently with adenyl nucleotides, any compound consisting of adenosine esterified with (ortho)phosphate. (Gene Ontology, GO_0030554)
Link: http://amigo.geneontology.org/amigo/term/GO:0030554
